Organism: Homo sapiens
Source: GenCC gene-disease validity submissions

Genes (30):
- KCNH7 (potassium voltage-gated channel subfamily H member 7): limited (autosomal dominant, Ambry Genetics)
- GABRA6 (gamma-aminobutyric acid type A receptor subunit alpha6): limited (autosomal dominant, PanelApp Australia) PMID:19429026 PMID:21930603
- SCAMP5 (secretory carrier membrane protein 5): limited (autosomal recessive, Ambry Genetics)
- PRICKLE1 (prickle planar cell polarity protein 1): limited (autosomal dominant, PanelApp Australia) PMID:26727662 PMID:29790814
- SLC7A6OS (solute carrier family 7 member 6 opposite strand): limited (autosomal recessive, Ambry Genetics)
- ACMSD (aminocarboxymuconate semialdehyde decarboxylase): limited (autosomal dominant, Ambry Genetics)
- GABRG2 (gamma-aminobutyric acid type A receptor subunit gamma2): definitive (autosomal dominant, ClinGen) PMID:11326274 PMID:12117362
- RBFOX3 (RNA binding fox-1 homolog 3): limited (autosomal dominant, Ambry Genetics)
- ZFHX3 (zinc finger homeobox 3): limited (autosomal recessive, Ambry Genetics)
- PLEKHG2 (pleckstrin homology and RhoGEF domain containing G2): limited (autosomal dominant, Ambry Genetics)
- KPNA7 (karyopherin subunit alpha 7): limited (autosomal recessive, ClinGen) PMID:24045845 PMID:29302074
- GABRA1 (gamma-aminobutyric acid type A receptor subunit alpha1): definitive (autosomal dominant, ClinGen) PMID:23934111 PMID:24623842
- SV2A (synaptic vesicle glycoprotein 2A): limited (autosomal dominant, Ambry Genetics)
- RBFOX1 (RNA binding fox-1 homolog 1): limited (autosomal dominant, Ambry Genetics)
- APBA2 (amyloid beta precursor protein binding family A member 2): limited (autosomal dominant, Ambry Genetics)
- KCNA1 (potassium voltage-gated channel subfamily A member 1): strong (autosomal dominant, PanelApp Australia) PMID:11026449 PMID:32316562
- EFHC1 (EF-hand domain containing 1): limited (autosomal dominant, PanelApp Australia) PMID:28370826 PMID:29750216
- SEC24D (SEC24 homolog D, COPII component): limited (autosomal recessive, Ambry Genetics)
- SLITRK3 (SLIT and NTRK like family member 3): limited (autosomal dominant, Ambry Genetics)
- AGBL2 (AGBL carboxypeptidase 2): limited (autosomal recessive, Ambry Genetics)
- HCN2 (hyperpolarization activated cyclic nucleotide gated potassium and sodium channel 2): limited (autosomal dominant, ClinGen) PMID:24324597 PMID:29064616
- GABRD (gamma-aminobutyric acid type A receptor subunit delta): limited (autosomal dominant, ClinGen) PMID:15115768 PMID:16023832
- PRIMA1 (proline rich membrane anchor 1): limited (autosomal recessive, ClinGen) PMID:26339676
- UNC13B (unc-13 homolog B): limited (autosomal dominant, PanelApp Australia) PMID:33876820; limited (autosomal recessive, PanelApp Australia) PMID:33876820
- CCDC22 (CCC complex scaffolding subunit CCDC22): limited (x-linked, Ambry Genetics)
- BSN (bassoon presynaptic cytomatrix protein): limited (autosomal dominant, G2P) PMID:36600631; limited (autosomal recessive, G2P) PMID:36600631; strong (autosomal dominant, PanelApp Australia); strong (autosomal recessive, PanelApp Australia)
- KCNJ3 (potassium inwardly rectifying channel subfamily J member 3): moderate (autosomal dominant, PanelApp Australia) PMID:37963718
- CELSR1 (cadherin EGF LAG seven-pass G-type receptor 1): limited (autosomal dominant, Ambry Genetics)
- SCN9A (sodium voltage-gated channel alpha subunit 9): limited (autosomal dominant, Illumina) PMID:7479931 PMID:7720699
- MICAL1 (microtubule associated monooxygenase, calponin and LIM domain containing 1): limited (autosomal dominant, Ambry Genetics)

Shown not to apply (17):
- MAGI2 (membrane associated guanylate kinase, WW and PDZ domain containing 2): refuted evidence (autosomal dominant, ClinGen) PMID:16870733 PMID:20146355
- CLCN2 (chloride voltage-gated channel 2): refuted evidence (autosomal dominant, ClinGen)
- TNK2 (tyrosine kinase non receptor 2): refuted evidence (autosomal recessive, ClinGen) PMID:27977884
- CRH (corticotropin releasing hormone): refuted evidence (autosomal dominant, ClinGen) PMID:16222669 PMID:18844820
- EFHC1 : refuted evidence (autosomal dominant, ClinGen) PMID:15258581 PMID:16839746
- PRICKLE1 : disputed evidence (autosomal dominant, ClinGen) PMID:17868671 PMID:18976727
- RBFOX3 : disputed evidence (autosomal dominant, ClinGen) PMID:24039908
- CPA6 (carboxypeptidase A6): refuted evidence (autosomal dominant, ClinGen) PMID:21922598 PMID:23105115; disputed evidence (autosomal recessive, ClinGen) PMID:21922598 PMID:31130284
- CASR (calcium sensing receptor): refuted evidence (autosomal dominant, ClinGen) PMID:7493018 PMID:15347804
- ME2 (malic enzyme 2): refuted evidence (autosomal recessive, ClinGen) PMID:15532013
- ATP2A2 (ATPase sarcoplasmic/endoplasmic reticulum Ca2+ transporting 2): refuted evidence (autosomal dominant, ClinGen) PMID:10441325 PMID:11168576
- SCN9A : refuted evidence (autosomal dominant, ClinGen) PMID:15314237 PMID:19763161; refuted evidence (autosomal dominant, PanelApp Australia)
- CACNB4 (calcium voltage-gated channel auxiliary subunit beta 4): refuted evidence (autosomal dominant, ClinGen) PMID:9039265 PMID:9442082
- CHRNA7 (cholinergic receptor nicotinic alpha 7 subunit): refuted evidence (unknown, ClinGen)
- USP25 (ubiquitin specific peptidase 25): disputed evidence (autosomal dominant, ClinGen) PMID:38875478
- ADRA2B (adrenoceptor alpha 2B): refuted evidence (autosomal dominant, ClinGen) PMID:24114805
- SRPX2 (sushi repeat containing protein X-linked 2): refuted evidence (x-linked, ClinGen) PMID:16497722 PMID:23831613

Disease: epilepsy
Identifier: MONDO:0005027
